Organism: Candida tropicalis MYA-3404
Source: Gene Ontology annotations
Aspect: molecular function
Evidence codes: IEA electronic annotation

Genes annotated directly (1):
- GCN5: enables, IEA

GO term: histone H3K36 acetyltransferase activity
Catalysis of the reaction: acetyl-CoA + histone H3 L-lysine (position 36) = CoA + histone H3 N6-acetyl-L-lysine (position 36).
Identifier: GO:0044018
Synonyms: histone acetylase activity (H3-K36 specific); histone acetyltransferase activity (H3-K36 specific); histone H3-K36 acetyltransferase activity; histone lysine N-acetyltransferase activity (H3-K36 specific)
Parent terms: is a histone H3 acetyltransferase activity
